A1-7 lateral transverse muscle cell
Drosophila melanogaster, Alliance of Genome Resources curated wild-type expression

Any muscle cell (FBbt:00005074) that is part of some A1-7 lateral transverse muscle (FBbt:00058452).

Identifier: FBbt:00000626
Synonyms: A1-7 LT cell
Parent terms: is a lateral transverse muscle cell; is a A1-7 transverse muscle cell; is a SN innervated muscle cell of A1-7; part of A1-7 lateral transverse muscle
Child terms with annotated genes: A1-7 segment border muscle cell (9); muscle cell of A1-7 lateral transverse muscle 1 (6); muscle cell of A1-7 lateral transverse muscle 2 (9); muscle cell of A1-7 lateral transverse muscle 3 (7); muscle cell of A1-7 lateral transverse muscle 4 (5); abdominal 1 lateral transverse muscle cell (3); abdominal 2 lateral transverse muscle cell (3); abdominal 7 lateral transverse muscle cell (5)

Genes expressed here (4):
- ap (apterous): (embryonic stage 17, in situ reporter) PMID:21179520; (embryonic stage 15, in situ reporter) PMID:21179520; 1 more
- lms (lateral muscles scarcer): (embryonic stage 15, RNA in situ) PMID:21179520; (embryonic stage 16, RNA in situ) PMID:21179520; 1 more
- spz (spatzle): (embryonic stage, RNA in situ) PMID:19018662
- spz5 (spatzle 5): (embryonic stage, RNA in situ) PMID:19018662

Further genes annotated to more specific terms (14):
bon, Con, drl, gsb-n, htl, Ip6k, ko, Kr, mtSSB, org-1, rost, side-IV, Ten-m, Wnt5
